Organism: Homo sapiens
Source: miEAA, miRWalk GO mature

microRNAs (28):
- hsa-miR-1-3p
- hsa-let-7c-5p
- hsa-miR-214-3p
- hsa-miR-320a-3p
- hsa-let-7f-5p
- hsa-miR-484
- hsa-miR-222-3p
- hsa-miR-16-5p
- hsa-miR-330-3p
- hsa-miR-320b
- hsa-miR-93-5p
- hsa-miR-145-5p
- hsa-miR-29c-3p
- hsa-let-7i-5p
- hsa-miR-196b-5p
- hsa-miR-26b-5p
- hsa-miR-1296-5p
- hsa-miR-192-5p
- hsa-miR-877-3p
- hsa-miR-324-3p
- hsa-miR-324-5p
- hsa-miR-7-5p
- hsa-miR-92a-3p
- hsa-miR-215-5p
- hsa-let-7e-3p
- hsa-miR-423-3p
- hsa-miR-196a-5p
- hsa-miR-124-3p

microRNA set: GO0005095 gtpase inhibitor activity
